Organism: Homo sapiens
Source: Probes & Drugs

Targets (12):
- ADRA1A (adrenoceptor alpha 1A): antagonist; biochemical pActivity 9.05
- ADRA1B (adrenoceptor alpha 1B): biochemical pActivity 8.2
- ADRA1D (adrenoceptor alpha 1D): antagonist; biochemical pActivity 6.8
- ADRA2A (adrenoceptor alpha 2A): biochemical pActivity 6.21
- ADRA2B (adrenoceptor alpha 2B): biochemical pActivity 6.39
- ADRA2C (adrenoceptor alpha 2C): biochemical pActivity 6.88
- CHRM1 (cholinergic receptor muscarinic 1): biochemical pActivity 4.62
- CYP3A4 (cytochrome P450 family 3 subfamily A member 4): biochemical pActivity 4.7
- DRD2 (dopamine receptor D2): biochemical pActivity 6.01
- HIF1A (hypoxia inducible factor 1 subunit alpha): biochemical pActivity 4.8
- HTR1A (5-hydroxytryptamine receptor 1A): biochemical pActivity 9.46
- PMP22 (peripheral myelin protein 22): biochemical pActivity 4.72

Compound: Urapidil-5-methyl
